# decreased rate of mitotic spindle elongation

Organism: Schizosaccharomyces pombe
Source: PomBase single-locus phenotype annotations

A cellular process phenotype observed in the vegetative growth phase of the life cycle in which the rate, or speed, of mitotic spindle elongation is decreased.

Genes whose perturbation gives this phenotype (6):
- cbf11 (DNA-binding transcription factor, CBF1/Su(H)/LAG-1 family Cbf11): cbf11delta (deletion, microscopy) PMID:37288768
- clp1 (Cdc14 family protein phosphatase Clp1): clp1-off (unknown, Not assayed or wild type, Other) PMID:19686686; clp1-C286S (amino_acid_mutation, Not assayed or wild type, microscopy) PMID:28178520
- klp2 (kinesin-14 family minus-end directed microtubule motor Klp2): klp2-2A (amino_acid_mutation, Not assayed or wild type, microscopy) PMID:23087209
- klp9 (kinesin-6 family microtubule motor protein Klp9): klp9-2 (amino_acid_mutation, Not assayed or wild type, microscopy) PMID:31089172; klp9-G296A (amino_acid_mutation, Not assayed or wild type, microscopy) PMID:31089172; klp9delta (deletion, microscopy) PMID:31089172
- scn1 (tRNA-Ala): scn1-17 (nucleotide_mutation, Not assayed or wild type, microscopy) PMID:15126629
- wee1 (protein kinase Wee1): wee1-50 (amino_acid_mutation, Not assayed or wild type, microscopy) PMID:30806623

Further genes annotated to more specific terms (10):
alp13 cid12 ase1 cut7 rad21 top2 dis1 chp1 alp7 ark1

Identifier: FYPO:0003268
Synonyms: decreased rate of mitotic spindle elongation during vegetative growth; decreased rate of spindle elongation during mitosis; reduced rate of mitotic spindle elongation
Parent terms: is a abnormal mitotic spindle elongation
Child terms with annotated genes: abnormal mitotic sister chromatid segregation with lagging chromosomes and decreased rate of mitotic spindle elongation (1); abnormal mitotic sister chromatid segregation with lagging chromosomes, complete sister chromatid separation, and decreased rate of mitotic spindle elongation (3); decreased rate of mitotic spindle elongation during anaphase B (8); decreased rate of mitotic spindle elongation during prophase (1)
